# Histone modifications

Organism: Homo sapiens
Source: Harmonizome dataset WikiPathways Pathways 2024
Set type: pathway
Association: protein-pathway associations from curated pathways
Measurement: association by literature curation

Genes (66):
SETDB2 H3C13 H4C5 SETMAR SMYD4 KMT2B H3C10 SETDB1 PRDM2 KMT2A SMYD5 SETD6 AEBP2 H3-3A SETD5 H4C16 H3-3B KMT2E SETD1B H4C6 H4C11 H4C1 SETBP1 H4C3 H3C14
H4C2 EZH2 KMT5C H3C8 DOT1L H4C8 KMT5A KMT5B SMYD1 NSD1 H4C4 H3C6 EED SET H4C12 SETD7 SUV39H2 SETD3 H3C11 SMYD2 SUV39H1 ASH1L H4C13 SETD9 SETD1A
SMYD3 KMT2C H3C15 EHMT1 H3C7 H3C4 SETD4 H4C9 H3C12 H3C1 EZH1 H4C15 H4C7 SETD2 EHMT2 KMT2D

Link: https://www.wikipathways.org/pathways/WP2369.html
